Organism: Homo sapiens
Source: ChEA3 tissue library, endocrine glands
Content: genes co-expressed with the factor in samples of this tissue

Co-expressed genes (300):
ANKRD37, LY86, EEF1A1P24, LRRC3, ACTBP14, AC012501.3, ABI3, ACTBP8, BORCS5, TREM2, GIMAP5, AL358852.1, RPS4XP13, JMJD4, PABPC1P4, HNRNPA1P22, SNX29P1, RP1-228P16.7, RPL15P20, RPL12P25, RP11-115L11.1, RHOG, RP11-389O22.5, CD53, AP000350.10,
RP11-390K5.1, RP11-3L10.3, TUBB8P7, RP11-25H11.1, RNASE6, RPL23AP71, FASLG, RP11-959F10.5, CTD-2015H6.2, PLSCR5, AC010492.5, RP11-481K16.2, HNRNPA1P38, RP11-1166P10.7, AC096649.1, AC093106.4, RP11-420H19.3, IGBP1P1, RPS27P23, RP11-734J24.1, AC017083.2, STYXL1, RP4-570O12.2, NOXRED1, ACTG1P20,
AC025750.5, RP11-359H3.1, CTD-2073O6.1, ANHX, RPL26P35, CYTH4, CD68, NTAQ1, AC009362.2, AIMP2, RPL12P10, TYROBP, RP11-118H4.1, USP50, EIF3LP2, RSU1P2, TMCO2, RP11-529H20.3, RPL5P10, FMO9P, ACTG1P14, SACK1C, AC008065.1, PARVG, RP11-330H6.5,
MYL12BP2, QARS, NFATC2, AC018735.1, LZIC, BLNK, AC079250.1, SELENOWP1, RPL36P2, RPL21P129, AP000687.1, ATXN7L1, SNX10, AC005480.1, HARBI1, RP11-23E10.4, RPL23AP35, RPS4XP6, TUBAP2, OSGEP, MTRNR2L5, GPX1, CTD-2124B8.2, PPCS, ARHGDIG,
ALKBH7, PDE4B, RP11-193E15.4, TMEM42, RASL12, DOK1, RPS11P5, FCER1G, RAD51B, RP11-435F13.2, CTC-429P9.4, FNDC5, ARMH3, UGT2A1, RP11-175B9.3, FCGRT, C1QB, MS4A6A, LY6G5C, SRGN, CCR1, ULK2, PMVK, MTND2P9, GMCL1,
RPSAP4, RPL5P17, AC008753.3, ZFAND2B, YDJC, AC096664.1, C1QC, RP11-12M9.4, SAMD1, HTR1D, HLA-DRB3, RP11-383G10.3, CCNK, AC010677.5, GCSAML, ENOPH1, RPS26P28, RPSAP19, METTL14, PTPN18, RP11-33O4.2, ALOX5, C21orf58, CAMKMT, MTND5P12,
MILR1, CNOT8, RRAGA, TRMT13, RPS3P6, CPPED1, TMEM267, CST3, PM20D2, RPSAP47, IDNK, TLR3, RPS11P7, RP11-34P1.2, H3P16, PTMAP2, CSF2RA, AC004813.1, RP11-159H3.1, LAT2, TECRL, NAP1L1P1, PYHIN1, OTOA, YIPF1,
RPS27AP1, ACTG1P15, CYP2F1, CD48, EOGT, SGMS1, RP11-583F2.1, CTA-351J1.1, TTC16, WNT9A, CDK10, EIF4EBP1, FTLP5, ACYP1, RPL23AP65, FUT2BP, GIMAP4, SMN2, HNRNPA1P39, SUGP1, TSPAN19, RP11-114H7.1, HERC2P4, LATS1, RP11-298I3.5,
ANKRD39, TMEM18, NHEJ1, FTH1P1, LMNTD1, NBDY, EEF1A1P19, RPL5P9, NT5C3B, HCCS, EEF1GP2, ZNF134, VSIG4, CCDC142, INTS14, BANF1P3, PMS2P4, FSCN3, LAPTM5, CHST15, ALDOAP2, RP11-7F17.1, IDH2, EEF1A1P22, SUMO3,
C1orf162, EEF1A1P11, SLC13A4, FBXO11, ADAM5, FBXO6, RP11-829H16.2, LIX1L, ADAMTS16, ZCRB1, UBE2R2, PRMT2, RPL23AP57, VEGFB, PRELID3A, ZNF786, MTND5P10, HECW1, DCXR, RPS15P5, AC016739.2, BDH1, NFKBIA, INTS9, HNRNPA1P4,
RP11-288H12.3, TIMM9, ZNF227, RP11-564A8.4, MRPL48, PLA2G2D, RBM18, SEC22A, RPL23AP63, TMEM40, RP11-134K1.2, FAM161B, RP11-691N7.6, ZNF71, TWF2, LDHBP1, ENPP6, CTC-575D19.1, IGBP1, IMPDH1, ZNF701, TESMIN, TUBA4A, WBP2NL, FRG2,
HMGXB4, GTSF1, SP140L, COPS7B, RPL3P7, ALS2, CTR9, RP11-778D9.4, MUTYH, SNAP47, ACAP1, CTC-539A10.7, PRR3, ST7L, POTEI, CCDC120, RNH1, ISOC1, KRT10-AS1, RPS26P15, FUT1, RPAP3, RASSF5, PROCR, FAM151B

Transcription factor: IRF2 (interferon regulatory factor 2)
